GO term: nectar secretion
Species: Arabidopsis thaliana
Database: Gene Ontology annotations
Description: The controlled release of a nectar by a cell or a tissue. Nectar is a fluid secreted by many angiosperms to promote pollination by providing a reward to pollinators. Nectar may also deter certain organisms from visiting or play other biological roles. Nectar is a complex solution that may include the following types of compounds: sugars, amino acids, organic acids, alkaloids, flavonoids, glycosides, vitamins, phenolics, metal ions, oils, free fatty acids, and proteins.
Identifier: GO:0071836
Parent terms: is a secretion
Aspect: biological process
Evidence codes: IMP mutant phenotype

Genes annotated directly (4):
- cwINV4 (cell wall invertase 4): acts upstream of or within, IMP PMID:19861655
- SPS1F (sucrose phosphate synthase 1F): involved in, IMP PMID:24670640
- SPS2F (sucrose phosphate synthase 2F): involved in, IMP PMID:24670640
- SWEET9 (Nodulin MtN3 family protein): involved in, IMP PMID:24670640
